Disease: age related macular degeneration 7
Species: Homo sapiens
Database: Alliance of Genome Resources disease annotations
Description: An age related macular degeneration conferred by variation in the HTRA1 gene on chromosome 10q26.
Identifier: DOID:0110019
Synonyms: ARMD7
Parent terms: is a age related macular degeneration
Evidence codes: IAGP association of genotype and phenotype

Associated genes (2):
- HTRA1 (HtrA serine peptidase 1): implicated, IAGP PMID:19933195; IAGP PMID:18436811; IAGP PMID:18207215; 2 more
- C3 (complement C3): implicated, IAGP PMID:19899988

Shown not to apply (1):
- CFB (complement factor B): not implicated, IAGP PMID:19899988
